# COVID-19

Organism: Xenopus laevis
Source: Alliance of Genome Resources disease annotations
Evidence codes: IEA electronic annotation

A Coronavirus infectious disease that is characterized by fever, cough and shortness of breath and that has material basis in Severe acute respiratory syndrome coronavirus 2 (SARS-CoV-2), a subtype of Betacoronavirus pandemicum.

Associated genes (93):
- tnnt2.L (troponin T2, cardiac type L homeolog): marker via orthology, IEA based on TNNT2 (Hsa)
- fgf2.L (fibroblast growth factor 2 L homeolog): marker via orthology, IEA based on FGF2 (Hsa)
- hgf.S (hepatocyte growth factor S homeolog): marker via orthology, IEA based on HGF (Hsa)
- abo.3.L (ABO, alpha 1-3-N-acetylgalactosaminyltransferase and alpha 1-3-galactosyltransferase gene 3 L homeolog): implicated via orthology, IEA based on ABO (Hsa)
- ctsd.S (cathepsin D S homeolog): marker via orthology, IEA based on CTSD (Hsa)
- fth1.L (ferritin, heavy polypeptide 1, gene 1 L homeolog): marker via orthology, IEA based on FTH1 (Hsa)
- thbs1.L (thrombospondin 1 L homeolog): marker via orthology, IEA based on THBS1 (Hsa)
- tnf.L (tumor necrosis factor L homeolog): marker via orthology, IEA based on TNF (Hsa)
- btk.L (Bruton tyrosine kinase L homeolog): marker via orthology, IEA based on BTK (Hsa)
- nrp1.L (neuropilin 1 L homeolog): marker via orthology, IEA based on NRP1 (Hsa)
- pdgfb.L (platelet derived growth factor subunit B L homeolog): marker via orthology, IEA based on PDGFB (Hsa)
- il2rg.L (interleukin 2 receptor subunit gamma L homeolog): marker via orthology, IEA based on IL2RG (Hsa)
- calcb.S (calcitonin-related polypeptide beta S homeolog): marker via orthology, IEA based on CALCA (Hsa)
- c3.L (complement C3 L homeolog): implicated via orthology, IEA based on C3 (Hsa)
- cxcl10.L (C-X-C motif chemokine ligand 10 L homeolog): marker via orthology, IEA based on CXCL10 (Hsa)
- il18.L (interleukin 18 gene 1 L homeolog): marker via orthology, IEA based on IL18 (Hsa)
- il10.L (interleukin 10 L homeolog): marker via orthology, IEA based on IL10 (Hsa)
- alb.L (albumin L homeolog): marker via orthology, IEA based on ALB (Hsa)
- agtr1.L (angiotensin II receptor type 1 L homeolog): implicated via orthology, IEA based on AGTR1 (Hsa)
- ctss.S (cathepsin S S homeolog): marker via orthology, IEA based on CTSS (Hsa)
- vegfa.S (vascular endothelial growth factor A S homeolog): marker via orthology, IEA based on VEGFA (Hsa)
- crp.2.S (C-reactive protein, pentraxin-related, gene 2 S homeolog): marker via orthology, IEA based on CRP (Hsa)
- ifitm3.S (interferon induced transmembrane protein 3 S homeolog): implicated via orthology, IEA based on IFITM3 (Hsa)
- f3.S (coagulation factor III (thromboplastin, tissue factor) S homeolog): implicated via orthology, IEA based on F3 (Hsa)
- mmp1.S (matrix metallopeptidase 1 S homeolog): marker via orthology, IEA based on MMP1 (Hsa)
- cxcl9.S (C-X-C motif chemokine ligand 9 S homeolog): marker via orthology, IEA based on CXCL9 (Hsa)
- serpinf2.S (serpin peptidase inhibitor, clade F (alpha-2 antiplasmin, pigment epithelium derived factor), member 2 S homeolog): implicated via orthology, IEA based on SERPINF2 (Hsa)
- csf3.L (colony stimulating factor 3 L homeolog): marker via orthology, IEA based on CSF3 (Hsa)
- serpinf2.L (serpin peptidase inhibitor, clade F (alpha-2 antiplasmin, pigment epithelium derived factor), member 2 L homeolog): implicated via orthology, IEA based on SERPINF2 (Hsa)
- alb.S (albumin S homeolog): marker via orthology, IEA based on ALB (Hsa)
- c3.S (complement C3 S homeolog): implicated via orthology, IEA based on C3 (Hsa)
- cxcl10.S (C-X-C motif chemokine ligand 10 S homeolog): marker via orthology, IEA based on CXCL10 (Hsa)
- ifng.S (interferon gamma S homeolog): marker via orthology, IEA based on IFNG (Hsa)
- c4bpa.L (complement component 4 binding protein, alpha L homeolog): implicated via orthology, IEA based on C4BPA (Hsa)
- crp.L (C-reactive protein, pentraxin-related L homeolog): marker via orthology, IEA based on CRP (Hsa)
- tlr7.L (toll like receptor 7 L homeolog): implicated via orthology, IEA based on TLR7 (Hsa)
- f3.L (coagulation factor III (thromboplastin, tissue factor) L homeolog): implicated via orthology, IEA based on F3 (Hsa)
- il18.S (interleukin 18 gene 1 S homeolog): marker via orthology, IEA based on IL18 (Hsa)
- il6.L (interleukin 6 L homeolog): marker via orthology, IEA based on IL6 (Hsa)
- nppb.L (natriuretic peptide B L homeolog): marker via orthology, IEA based on NPPB (Hsa)
- pdgfb.S (platelet derived growth factor subunit B S homeolog): marker via orthology, IEA based on PDGFB (Hsa)
- abop.L: implicated via orthology, IEA based on ABO (Hsa)
- abo.2.L (ABO, alpha 1-3-N-acetylgalactosaminyltransferase and alpha 1-3-galactosyltransferase gene 2 L homeolog): implicated via orthology, IEA based on ABO (Hsa)
- csf3.S (colony stimulating factor 3 S homeolog): marker via orthology, IEA based on CSF3 (Hsa)
- hgf.L (hepatocyte growth factor L homeolog): marker via orthology, IEA based on HGF (Hsa)
- ctsl.L (cathepsin L L homeolog): marker via orthology, IEA based on CTSL (Hsa)
- tnf.S (tumor necrosis factor S homeolog): marker via orthology, IEA based on TNF (Hsa)
- cxcl8a.L (C-X-C motif chemokine ligand 8a gene 1 L homeolog): marker via orthology, IEA based on CXCL8 (Hsa)
- thbs1.S (thrombospondin 1 S homeolog): marker via orthology, IEA based on THBS1 (Hsa)
- fth1.S (ferritin, heavy polypeptide 1, gene 1 S homeolog): marker via orthology, IEA based on FTH1 (Hsa)
- ccl5.L (chemokine (C-C motif) ligand 5 L homeolog): marker via orthology, IEA based on CCL5 (Hsa)
- ctss.L (cathepsin S L homeolog): marker via orthology, IEA based on CTSS (Hsa)
- tlr8.L (toll like receptor 8 L homeolog): marker via orthology, IEA based on TLR8 (Hsa)
- cxcl2.S (C-X-C motif chemokine ligand 2 S homeolog): marker via orthology, IEA based on CXCL2 (Hsa)
- f2.S (coagulation factor II, thrombin S homeolog): marker via orthology, IEA based on F2 (Hsa)
- ccl5.S (chemokine (C-C motif) ligand 5 S homeolog): marker via orthology, IEA based on CCL5 (Hsa)
- cxcl8a.S (C-X-C motif chemokine ligand 8a gene 1 S homeolog): marker via orthology, IEA based on CXCL8 (Hsa)
- abo.4.L (ABO, alpha 1-3-N-acetylgalactosaminyltransferase and alpha 1-3-galactosyltransferase gene 4 L homeolog): implicated via orthology, IEA based on ABO (Hsa)
- il10.S (interleukin 10 S homeolog): marker via orthology, IEA based on IL10 (Hsa)
- lgals3.L (lectin, galactoside-binding, soluble, 3 L homeolog): marker via orthology, IEA based on LGALS3 (Hsa)
- nppb.S (natriuretic peptide B S homeolog): marker via orthology, IEA based on NPPB (Hsa)
- cfh.L (complement factor H L homeolog): implicated via orthology, IEA based on CFH (Hsa)
- il1b.S (interleukin 1 beta S homeolog): marker via orthology, IEA based on IL1B (Hsa)
- agtr1.S (angiotensin II receptor type 1 S homeolog): implicated via orthology, IEA based on AGTR1 (Hsa)
- calcb.L (calcitonin-related polypeptide beta L homeolog): marker via orthology, IEA based on CALCA (Hsa)
- gstt1.L (glutathione S-transferase theta 1 L homeolog): implicated via orthology, IEA based on GSTT1 (Hsa)
- fgf2.S (fibroblast growth factor 2 S homeolog): marker via orthology, IEA based on FGF2 (Hsa)
- crp.2.L (C-reactive protein, pentraxin-related, gene 2 L homeolog): marker via orthology, IEA based on CRP (Hsa)
- il6.S (interleukin 6 S homeolog): marker via orthology, IEA based on IL6 (Hsa)
- ace.L (angiotensin I converting enzyme L homeolog): implicated via orthology, IEA based on ACE (Hsa)
- fut2.L (fucosyltransferase 2 (H blood group) L homeolog): implicated via orthology, IEA based on FUT2 (Hsa)
- ace2.L (angiotensin converting enzyme 2 L homeolog): implicated via orthology, IEA based on ACE2 (Hsa)
- fut2.S (fucosyltransferase 2 (H blood group) S homeolog): implicated via orthology, IEA based on FUT2 (Hsa)
- gc.S (group-specific component (vitamin D binding protein) S homeolog): implicated via orthology, IEA based on GC (Hsa)
- cxcl2.L (C-X-C motif chemokine ligand 2 L homeolog): marker via orthology, IEA based on CXCL2 (Hsa)
- ifng.L (interferon gamma L homeolog): marker via orthology, IEA based on IFNG (Hsa)
- nefl.L (neurofilament light chain L homeolog): marker via orthology, IEA based on NEFL (Hsa)
- ifitm3.L (interferon induced transmembrane protein 3 L homeolog): implicated via orthology, IEA based on IFITM3 (Hsa)
- ace2.S (angiotensin converting enzyme 2 S homeolog): implicated via orthology, IEA based on ACE2 (Hsa)
- il1b.L (interleukin 1 beta L homeolog): marker via orthology, IEA based on IL1B (Hsa)
- crp.4.L (C-reactive protein, pentraxin-related, gene 4 L homeolog): marker via orthology, IEA based on CRP (Hsa)
- f2.L (coagulation factor II, thrombin L homeolog): marker via orthology, IEA based on F2 (Hsa)
- mmp8.S (matrix metallopeptidase 8 S homeolog): marker via orthology, IEA based on MMP8 (Hsa)
- cfh.S (complement factor H S homeolog): implicated via orthology, IEA based on CFH (Hsa)
- il1r1.S (interleukin 1 receptor type 1 gene 1 S homeolog): marker via orthology, IEA based on IL1R1 (Hsa)
- lgals3.S (lectin, galactoside-binding, soluble, 3 S homeolog): marker via orthology, IEA based on LGALS3 (Hsa)
- mmp8.L (matrix metallopeptidase 8 L homeolog): marker via orthology, IEA based on MMP8 (Hsa)
- mmp2.S (matrix metallopeptidase 2 S homeolog): marker via orthology, IEA based on MMP2 (Hsa)
- a2m.S (alpha-2-macroglobulin S homeolog): implicated via orthology, IEA based on A2M (Hsa)
- csf1.S (colony stimulating factor-1 S homeolog): marker via orthology, IEA based on CSF1 (Hsa)
- vegfa.L (vascular endothelial growth factor A L homeolog): marker via orthology, IEA based on VEGFA (Hsa)
- nefl.S (neurofilament light chain S homeolog): marker via orthology, IEA based on NEFL (Hsa)
- mmp1.L (matrix metallopeptidase 1 L homeolog): marker via orthology, IEA based on MMP1 (Hsa)

Further genes annotated to more specific terms (3):
tlr3.L, vdr.L, vdr.S

Identifier: DOID:0080600
Synonyms: 2019-nCoV infection; 2019 Novel Coronavirus (2019-nCoV); COVID19; SARS-CoV-2 infection
Parent terms: is a Coronavirus infectious disease
Child terms with annotated genes: critical COVID-19 (3); severe COVID-19 (6); X-Linked immunodeficiency 74 (1)
